GO term: male sex determination
Species: Drosophila melanogaster
Database: Gene Ontology annotations
Description: The specification of male sex of an individual organism.
Identifier: GO:0030238
Parent terms: is a sex determination; part of multicellular organism development
Child terms with annotated genes: male germ-line sex determination (7); male somatic sex determination (4)
Aspect: biological process
Evidence codes: IMP mutant phenotype

Genes annotated directly (1):
- ssx (sister-of-Sex-lethal): involved in, IMP PMID:30590805

Further genes annotated to more specific terms (11):
Phf7, Stat92E, CG12674, hop, chinmo, mir-1011, CG15930, CG9899, mir-bft, CG10887, tra2
